# NADPH oxidase complex (GO:0043020)

Organism: Rattus norvegicus
Source: miEAA, GO Annotations indirect mature

microRNAs (2):
rno-miR-25-3p, rno-miR-92b-3p
